protein localization to vacuole
Homo sapiens, Gene Ontology annotations

A process in which a protein is transported to, or maintained at, a location in a vacuole.

Identifier: GO:0072665
Synonyms: protein localisation to vacuole
Parent terms: is a protein localization to organelle
Child terms with annotated genes: protein targeting to vacuole (43); protein transport to vacuole involved in ubiquitin-dependent protein catabolic process via the multivesicular body sorting pathway (16); protein localization to lysosome (45); protein localization to vacuolar membrane (1)
Aspect: biological process
Evidence codes: IDA direct assay

Genes annotated directly (1):
- GBP1 (guanylate binding protein 1): involved in, IDA PMID:21151871

Further genes annotated to more specific terms (70):
- VPS25 (vacuolar protein sorting 25 homolog)
- VPS37D (VPS37D subunit of ESCRT-I)
- STAM (signal transducing adaptor molecule)
- MVB12B (multivesicular body subunit 12B)
- GNPTG (N-acetylglucosamine-1-phosphate transferase subunit gamma)
- MON2 (MON2 regulator of endosome-to-Golgi trafficking)
- GNPTAB (N-acetylglucosamine-1-phosphate transferase subunits alpha and beta)
- VPS37A (VPS37A subunit of ESCRT-I)
- PTPN23 (protein tyrosine phosphatase non-receptor type 23)
- MVB12A (multivesicular body subunit 12A)
- LAMTOR4 (late endosomal/lysosomal adaptor, MAPK and MTOR activator 4)
- HSPA8 (heat shock protein family A (Hsp70) member 8)
- KPTN (kaptin, actin binding protein)
- NAGPA (N-acetylglucosamine-1-phosphodiester alpha-N-acetylglucosaminidase)
- VPS8 (VPS8 subunit of CORVET complex)
- AP4M1 (adaptor related protein complex 4 subunit mu 1)
- ZFYVE16 (zinc finger FYVE-type containing 16)
- VPS36 (vacuolar protein sorting 36 homolog)
- RRAGC (Ras related GTP binding C)
- VPS37C (VPS37C subunit of ESCRT-I)
- SH3BP4 (SH3 domain binding protein 4)
- MON1A (MON1 vesicular trafficking associated A)
- MFSD1 (major facilitator superfamily domain containing 1)
- KICS2 (KICSTOR subunit 2)
- WASH3P (WASP family homolog 3, pseudogene)
- AP3M1 (adaptor related protein complex 3 subunit mu 1)
- SCARB2 (scavenger receptor class B member 2)
- RNF128 (ring finger protein 128)
- M6PR (mannose-6-phosphate receptor, cation dependent)
- IGF2R (insulin like growth factor 2 receptor)
- RAB7A (RAB7A, member RAS oncogene family)
- NBR1 (NBR1 autophagy cargo receptor)
- SH3GLB1 (SH3 domain containing GRB2 like, endophilin B1)
- SZT2 (SZT2 subunit of KICSTOR complex)
- VPS54 (VPS54 subunit of GARP complex)
- STAM2 (signal transducing adaptor molecule 2)
- HGS (hepatocyte growth factor-regulated tyrosine kinase substrate)
- SQSTM1 (sequestosome 1)
- NCOA4 (nuclear receptor coactivator 4)
- SNF8 (SNF8 subunit of ESCRT-II)
- AP3D1 (adaptor related protein complex 3 subunit delta 1)
- UBAP1 (ubiquitin associated protein 1)
- VPS4A (vacuolar protein sorting 4 homolog A)
- VPS37B (VPS37B subunit of ESCRT-I)
- LMBRD1 (LMBR1 domain containing 1)
- LAMTOR5 (late endosomal/lysosomal adaptor, MAPK and MTOR activator 5)
- VPS41 (VPS41 subunit of HOPS complex)
- GGA3 (golgi associated, gamma adaptin ear containing, ARF binding protein 3)
- RRAGA (Ras related GTP binding A)
- PIK3R4 (phosphoinositide-3-kinase regulatory subunit 4)
- ATG14 (autophagy related 14)
- ATP13A2 (ATPase cation transporting 13A2)
- GCC2 (GRIP and coiled-coil domain containing 2)
- TSG101 (tumor susceptibility 101)
- CD81 (CD81 molecule)
- SORL1 (sortilin related receptor 1)
- SMURF1 (SMAD specific E3 ubiquitin protein ligase 1)
- IRGM (immunity related GTPase M)
- LAPTM5 (lysosomal protein transmembrane 5)
- GLMP (glycosylated lysosomal membrane protein)
- RTN4 (reticulon 4)
- BECN1 (beclin 1)
- CLU (clusterin)
- PIK3C3 (phosphatidylinositol 3-kinase catalytic subunit type 3)
- LAMP2 (lysosome associated membrane protein 2)
- NEDD4 (NEDD4 E3 ubiquitin protein ligase)
- VPS28 (VPS28 subunit of ESCRT-I)
- MON1B (MON1 vesicular trafficking associated B)
- VPS53 (VPS53 subunit of GARP complex)
- SNX16 (sorting nexin 16)
